GOBP_MITOCHONDRIAL_LARGE_RIBOSOMAL_SUBUNIT_ASSEMBLY
Homo sapiens, MSigDB 2026.2.Hs, GO biological process

mitochondrial large ribosomal subunit assembly

Exact source: GO:1902775

Members (18):
- DDX28 (DEAD-box helicase 28)
- DHX30 (DExH-box helicase 30)
- FASTKD2 (FASTK mitochondrial RNA regulator 2)
- GTPBP10 (GTP binding protein 10)
- GTPBP6 (GTP binding protein 6)
- GTPBP8 (GTP binding protein 8)
- MALSU1 (mitochondrial assembly of ribosomal large subunit 1)
- MIURF (mitochondrial elongation factor 1 upstream open reading frame)
- MRM2 (mitochondrial rRNA methyltransferase 2)
- MRM3 (mitochondrial rRNA methyltransferase 3)
- MTERF4 (mitochondrial transcription termination factor 4)
- MTG1 (mitochondrial ribosome associated GTPase 1)
- MTG2 (mitochondrial ribosome associated GTPase 2)
- NDUFAB1 (NADH:ubiquinone oxidoreductase subunit AB1)
- NSUN2 (NOP2/Sun RNA methyltransferase 2)
- NSUN4 (NOP2/Sun RNA methyltransferase 4)
- RCC1L (RCC1 like)
- TUFM (Tu translation elongation factor, mitochondrial)
